# AZIDOCILLIN

Organism: Homo sapiens
Source: Probes & Drugs

Targets (5):
- PBPA: inhibitor
- PBP2A: inhibitor
- PENA: inhibitor
- PBP3: inhibitor
- PBP1B: inhibitor
